Organism: Homo sapiens
Source: DGIdb

Targets (7):
- RGS4 (regulator of G protein signaling 4): DTC
- SNCA (synuclein alpha): DTC
- PIN1 (peptidylprolyl cis/trans isomerase, NIMA-interacting 1): DTC
- EHMT2 (euchromatic histone lysine methyltransferase 2): DTC
- APP (amyloid beta precursor protein): DTC
- DRD1 (dopamine receptor D1): DTC
- P2RY1 (purinergic receptor P2Y1): inhibitor; GuideToPharmacology

Compound: 2-CHLOROADENOSINE-5-TRIPHOSPHATE
